DMS 53
Homo sapiens, Harmonizome dataset Klijn et al., Nat. Biotechnol., 2015 Cell Line Gene Expression Profiles

Set type: cell line
Association: gene-cell line associations by differential expression of gene across cell lines
Measurement: gene expression by RNA-seq

High expression (1596):
GPR157 LOC283335 C18orf32 CNKSR3 C2orf15 ACAD10 PARP11 NDUFA9 MRTFB RHBDD2 ZFYVE27 COA5 RPTOR SLC25A34 NSUN4 CCSER2 RUNDC1 NEURL1 RAB3B VAMP2 DUSP19 FKBP9 TMEM59 SLU7 UQCC6
TMEM127 ADI1 FAAH CD99L2 PIGT SMAP1 LOC100129046 GORASP2 ZNF710 TP53INP2 PLEKHB1 AACS POLN MGAT4A FCHSD1 SLC35H1 DGKQ BNIP1 CACFD1 SCAMP5 RAB17 DNAJC12 RINL IMPA2 BCKDHA
HLA-A IRAK4 FAXDC2 IDH2 GADD45A SEC11C DNAJB13 PARS2 CANX SLC67A2 WDTC1 LOC100049716 ATG16L2 LZTS3 GAD1 UNC50 NSF RUNDC3A EMC10 DMPK CDIPTOSP LARGE2 VWA5A PRSS53 TM2D1
AKR7A3 GSDMA TIGAR DYRK4 PDE6B AKAP3 FERRY3 PCMTD1 ASB8 PAIP2B NAXE BAZ2B TBX10 LDLRAD1 AFG3L2 RP9P TCP11L2 BACE1 SYP NAPG LOC145837 CAPN5 RB1CC1 KDM5A ATF7IP
SMCO4 CIAO1 HMGCL RBAKDN NUCB1 CCNJL CELF3 EIF5B DNAJC10 MRPL30 SCNN1A CNNM3 OVGP1 APOOL LYRM9 NARS1 FSCN2 POMGNT1 LPIN2 PRSS27 ANKHD1-EIF4EBP3 NBR1 CD302 MAPKAPK5-AS1 SPHK2
CPLX1 LRP5 CYP1A1 CHRD DBT IFT140 ANO9 ALS2 LRRC56 OS9 CLPB RAB4B ING4 ANKHD1 KDM6B TXNDC12 PFKM TMEM263 CDK5RAP1 HMGB3 BACE1-AS NCKAP1 VPS54 STPG1 CCDC87
PPM1B DCTN4 PHF8 MTX2 RPL17-C18orf32 RNF44 RNASEK LOC100128105 NDRG1 NUDT14 TECPR1 TMED9 CLSTN3 RSPH4A CHID1 FRK RELL2 FAM13A-AS1 DPP3 PNPLA7 FAM13A RAB30-DT CALR VPS25 FOXO4
TSPAN9 GNS AKR7L TRIM68 TRIM9 COX7A2 SIRT2 GABARAPL1 BET1L ABLIM2 HOOK1 HSP90B1 COQ10A RAB30 GPR162 RAPGEF4 CCNT1 GATC BSDC1 SFXN1 DLL4 GARIN5A CYB561D1 TRAPPC1 CHD4
TAF7 ODAD1 RNASEK-C17orf49 KPNA6 LOC646471 TPCN1 SIL1 SMAD5 ATG4A WNT4 PIGN CHMP1B MAGIX GCC2 FAM174A GPATCH8 RAB6A FASTKD1 COQ5 NAALADL1 DDX11 SCG5 ECH1 CAMK2B FBXO15
ADCY5 ATP2A3 KIAA0319L MOB2 NDUFS1 SOAT2 G6PC3 PTPRN FBXL15 GOT1 SYT7 SLC29A4 LNX1 WDR45 USB1 DYRK1B ATP5F1A ECHDC2 CPT2 TFCP2L1 IPO8 UCP2 MKRN1 SIMC1 PNPLA2
LCOR SCAF11 MTERF2 SRPK3 LMBRD1 WSB1 LRRC27 ETFRF1 PITPNC1 AVIL ARRB1 STK32C HCP5 HDHD2 ATP5ME STX12 DLL3 TAMALIN ARAP1 CPE TMEM182 TMEM74B CCDC24 IMMT EGFL7
PSD NAIF1 STX18 SUDS3 TSPAN31 LMAN2 JAM3 TMEM45B HSBP1 KRAS TXNL4A ACADVL NDUFA10 AURKC MANSC1 PRSS36 NT5C3A LINC00847 TGFBRAP1 ATP6V0B SLC35A4 DRP2 GHITM ZNF768 TMEM175
KLHL41 MARCHF9 PAM DNAH3 NARS2 B3GAT3 ARHGEF10L CTSF RAPGEF5 TTC39A MYO7A DIPK1B CRHR1 CNDP2 KDM4A F8 IQCH CRTC1 CTC1 ZNF319 STARD10 AGPAT2 HLA-F KIAA0232 ANKRA2
LMTK3 MIR4750 SAMD12 ZSWIM3 RALGPS1 RAB2A SPATA20 DDX41 FBXO38 C2orf68 ROM1 ABCD3 HLA-F-AS1 IGFBP2 LINC02210 PAAF1 FAM174B COPZ1 LOC100127974 ETS2 CORO7 YIPF1 SLC36A4 WDR27 RNF11
FKBP2 CORO7-PAM16 GRN ATP6V1B1 CLDN12 GRIN2C WBP2 MIGA1 SACK1E DND1 MICAL2 PELI2 KCNH2 TSR2 FBXL14 TSG101 CCDC102B UBR3 ATP6V0A1 TPRN APLP1 DNAI7 RMND5B GPAT2 ZSWIM1
SH3GLB1 TPI1 FXR2 GRIPAP1 KLHL42 NPC1L1 DUSP8 ST6GALNAC4 RPH3AL SYT11 USP30 SCG2 TMEM9 ATP5MC3 BTBD8 MPPE1 GPI TSGA10 GRAMD1A CALCOCO1 PPP2R5B UBE3B ERP29 PRAF2 ZNF516
SCARB2 DNAJC6 TMEM53 DCTN2 STX1A CCDC183 RAP1GAP2 PSMF1 CYB5A TSLIG2 ENDOV FHIP1B RELCH LONP2 RSF1 DENND4A PEF1 ABHD2 KMT5B RTCA-AS1 GANAB HLA-B CNOT11 PODXL2 ARK2N
GALR2 SLC25A25-AS1 PBXIP1 KANSL3 PSMD13 FAHD2CP NLRC5 PRH1-PRR4 DNAH5 GRIN1 MAP3K2 ADIPOR1 ERO1B IMPA1 TMC4 CRACR2B HYOU1 PRKRA SLC18A2 ATXN7L3B ACOT8 INPPL1 PPME1 IFT70A LRPAP1
NSUN6 MRPL48 APBB3 HLA-C ULBP2 SAMD4B COG6 COQ9 KIAA0825 COQ10B AP3M2 MRFAP1 ZER1 SIPA1L3 SEZ6L2 SLCO3A1 LOC100505549 PAK1 GOLGA7 COG7 LMAN1 ITFG1 GABARAP FCGBP TMEM151A
RIC8B B3GAT2 PGPEP1 USP35 EMSY ZC3H7A NOS3 MFAP3 TMEM225B ADIPOR2 NECAP1 LINC00667 ANKRD42 PDE4C RBL2 TRIM46 ATP8B1 RIMKLA COX5B CCS DDOST RAB37 TRIT1 CLINT1 NXPH4
PLCB1 YIPF6 GOLGA7B ARB2A SRPRA TOB2P1 LOH12CR2 NUDT22 ATP6AP1 CACNA1G SERGEF ATF6B SCN1B ACVR1C SPTB MYO15A USP20 ALG1L1P LOC100132731 IZUMO4 RANBP2 DHCR7 SMAD4 ZMAT2 PEX5
LRRC37A6P ZNF396 ASPHD1 PSENEN ESRRA CCDC154 MRFAP1L1 GEMIN8P4 KLC4 KIF3B ANKRD46 ARF2P LINC03040 ARMH4 EFCAB14 FBXW2 ACO2 AMPD3 SLC8A2 OAZ2 RAB26 RNF103-CHMP3 LY75-CD302 CTDSP2 PTPRH
PCYOX1L ATP6AP2 GTF2B CNOT8 RNF157-AS1 BMP8A ZNF585A MYCL MTHFR KYAT1 DYDC2 RNF4 ANKRD65 CEL MED29 FAM234B ZNF81 LRRC23 DLGAP1-AS1 MSRA CUTALP BCAT2 CBFA2T2 DEDD2 HSPA5
PDIA3 BBS1 NCK2 CHCHD7 STAG3L4 MLF2 YIPF3 ZNF680 FAR2 ESPN RPS6KA3 HNRNPUL2-BSCL2 FRY CDK2AP2 COA4 CAMK1D GAK RAB11A HNF1A SLC38A1 SLC25A3 DAGLA TMEM129 CCNP STRAP
MYO6 RAD51AP1 CDH26 RPS6KC1 LOC728613 PRR4 TRAPPC14 PPIB KIF3A DMAC2 ARSA NRSN2 SNX22 PPCS MLYCD PLS1 IER3IP1 FAM171B CCDC91 UNC5CL NEURL1B PLEKHM3 CFAP53 MAN2B2 GPAT4
SYT2 ID2-AS1 DHX8 RASAL1 TRAPPC9 SYNJ2BP MDH2 NEURL4 RNMT ATP1A3 VWA7 CEP126 ARL5B EXOC3 ZNF783 OTUD6B-AS1 ALPK3 NPDC1 DCST2 CEND1 CIRSR C5 BTBD3 MTFR1L HLA-H
DNM1L COBLL1 PLD3 PRPF38A STYK1 HNRNPH2 VPS4B YWHAEP1 RGS14 TMEM59L MRPS5 CLK3 VRK3 COQ8B MAPRE2 SFXN5 RETREG3 WDR7 ELF3 PWWP2A POLR2A RPL13P5 PRCP IK EEIG1
DCAF11 PLEKHH2 BRD2 MINDY3 RAG1 NTHL1 C1RL CHMP3 C1orf122 EPOR RIPOR3 LFNG CLMN KHNYN AMIGO1 SUCLG1 ARFIP2 ACTR1B CIB2 SLC4A11 STK16 TMEM63B GPATCH2 UBN2 TMEM107
CREBL2 ITPR2 BMAL1 DDHD2 SPIRE2 TMUB2 MARS1 VPS37C NICOL1 GALE RPL36A-HNRNPH2 ZSWIM5 DRC10 COX6A1 MAP3K10 CDC25B LOC148413 ITFG2 OCIAD2 RNFT2 KAT6A AGAP2-AS1 CDC34 HMGXB3 HARS2
PRRC1 LOC100288798 HID1 SSR4 MATCAP1 GMDS-DT SPTBN4 CACNA1A BTF3L4 NDRG3 PTP4A3 NDRG4 ATF2 REM2 AGL SLC25A45 COXFA4L2 SPAG4 PLEKHA1 DENND11 SRSF9 NAGS MIR3652 SEC23B RTCA
YTHDF3 GGT7 ZNF585B RNF121 COG1 CDCA7L FUNDC2 ZNF224 KDM7A HLTF BSCL2 DELE1 RNF170 FNTA LOC100379224 PPARA CSNK1D SHKBP1 KLF3 CCDC181 USP5 KDM4A-AS1 OLMALINC SNX11 TERT
PEX1 CCDC40 FBXW11 TRAF5 SLC39A7 SNRNP200 FAM168A MRPL35 TMEM68 NAV2 FAAHP1 IDH3A RNASEL FNBP1L RGL3 CPD GALNT18 GTF3C3 CCDC77 SUOX PIP4K2C MPC1 TMEM80 ODAD3 VPS13C
CRYL1 USP14 RNF181 MOAP1 CMAS NDUFA2 DHTKD1 LOC100293044 ELAPOR1 GCA TAPBPL ZNF24 MSRB1 FLVCR1 DNALI1 SLC71A1 LRRC73 DYNC2LI1 CHD6 WSB2 GRAMD2A DSTNP2 ZDHHC11B SPIRE1 SOX13
DNAJB2 FAM135A GCH1 CD27-AS1 MON1B KDM7A-DT SLC13A3 ADGRG1 SERINC3 EXOC3L1 KDM3A TMEM86A FBXW7 RAB3A VEGFB PRADC1 CARNS1 BROX MVB12B PHYH ELMO2 FAM222A PPHLN1 ISG20 VPS53
PLA2G6 CHRNA3 ZNF641 UNC13B TNFSF13 TTYH2 GIPR THAP12 STIM2 TIMM17B OSBPL9 PIM3 TMEM117 CPEB3 PGK1 CHRM4 CPEB4 ATP6V0E2 ZFYVE9 ZDHHC16 RSAD1 PLEKHG5 AARS1 MAP2K6 RGS16
NDUFB11 TBC1D8 GLS2 ZKSCAN1 C2CD2L KASH5 NLK DRC1 RNF103 ATP6V1H ASTN2 SLC39A5 COASY SCP2 TTC21B TMEM198B ZNF775 FGGY RELT FOXJ3 NPHP1 WDR55 NAA60 TMEM135 GRAMD1C
LRSAM1 GDF15 NADSYN1 SYNGR3 FBXO25 CACNA1I PLEKHA6 ARCN1 PLPP5 PUS7L ATP5F1C LRFN3 PLBD2 DNAH17 MORF4L2 KDSR CHRNB2 DHCR24 NAPB FICD AKAP9 SAMD10 REPS2 PHC2 DPM2
MARS2 CCDC43 DIPK1A BTG2 TPP1 RIBC1 PTOV1-AS1 TMEM86B OTUD5 ERGIC1 SRCIN1 USP33 ATP2A2 MBD1 CDK9 NARF ETNK1 LRRC41 SIGIRR TSPAN12 CERK COG5 MB21D2 TMEM150A RBFA
ZMYND12 GAB2 LINC00673 PLXND1 ARFGEF1 SCRN3 RNF10 VGF LRP6 NIPAL3 TBC1D17 GAPDH ACE ZNF300 IRGQ NYAP1 TRIM72 NEAT1 VWA5B2 TRIM36 TSPAN33 ACBD4 MPP1 ENO2 GALNT11
IKBKB SCAMP1-AS1 RNPC3 SEMA6A PPP1R15B C2CD3 RALGAPA2 ZNF2 ICA1 LAPTM4B LEPR HTT TMEM187 FCSK PTPN11 CYBA SCRN2 RPS10P7 GNAO1 RNF187 POLI PELI3 KATNIP OCRL MRPL53
PGM2L1 MEGF11 TMEM145 MBD6 GULP1 RABAC1 CYB5R1 PLEKHG4B LMTK2 DNASE2 MORN4 ABCA12 PAN2 DNAJB9 ZNF862 RNF208 FGFR1 KLHDC10 ARAP1-AS2 CD2BP2 KIF26B VPS50 ABCA11P ATG2A YPEL3
LIMCH1 ATF3 MUC6 GPT2 MINDY1 FTO SMIM22 ZBTB39 LOC100129361 DLGAP3 AFF4 HCN3 TLL2 CCDC22 CCDC148 B9D2 UBA6-DT GMDS TTC41P DYM ZFC3H1 RNF14 GBP2 PACC1 CMPK1
MYLIP SPR AP3S2 GDI1 ZDHHC13 CABP7 SZRD1 IDH3B STX8 ATAD3C GOLGB1 RMND5A SLC50A1 TMEM198 KIAA0930 ISCU TGFB3 ARL15 YIPF2 CSTPP1 EXOC4 METTL4 ZNF420 JAKMIP3 SMYD3
BBS2 RAP2A HES6 RXRB NDUFV2 SHISA4 STARD7 SPIDR MSRB2 TMEM161B-DT NRDC ZMYM2 KCTD21 BRWD3 SYN1 KCNIP2 DDC AKIRIN1 SLIT1 TMED3 NDUFA1 PRH1 ACTL10 GPC2 ALKBH6
IFT56 SDCBP2-AS1 NBEA HLA-E CSRP1 TPD52 NT5C1B METTL25B FAM199X SLC17A7 FECH BCAM CYTH2 NKAIN1 DNAH7 PDCL DPYSL3 EFHC1 KCTD10 MED12L DLG4 ZCCHC2 MCF2L2 CAND1 RN7SK
RAP1GAP HAP1 RAB3GAP2 DNAAF19 FUT1 BPNT2 SMIM20 PPIP5K1 DHDDS RASA4 KLHL36 ATG9B SEMA4G KIAA1191 LRRC8B TNFSF12-TNFSF13 USP27X-DT AHRR BRSK1 MIA-RAB4B ACTR1A ELOVL7 PDE2A BCL2 CYP27B1
IL10RB MVK TOR2A GBA2 TSPAN7 ZNF812P COX17 TNFRSF11A VIL1 ARFGEF3 PFKFB2 FGF18 AP2A2 CYFIP2 TUT4 RUNDC3B PPP1R36 RAB3IP GPR107 DAPK2 CD27 TMEM9B TMED2 INTS4 GUSBP15
MIR210HG INTS5 KDM5C SDHAF2 NDUFB2 SEC61A1 HECTD4 TBC1D1 SIRT4 RORA BCAN SLC45A3 NUDT16L1 RBM20 SLC30A7 ZNF30 PPP1R12B INPP4A FAM53C IRF2BP1 SINHCAF SKOR1 CTDP1 CES2 LRRC20
CHM PER1 PPIC PCLO CLEC16A NFKBIB FBXL4 XBP1 RASA4B EIF2AK3 SLC48A1 ABHD12 ATOH8 PRDX4 YRDC RND1 LINC00674 CPT1C COPG1 RPAP3 EPS15 BMP8B SMIM12 KLC2 STAU2
CDCP2 HYCC2 KTI12 FAM227A ACBD7 PLXNA2 KLHL12 TIGD6 MFN2 SEMA3F TTC39C LIN7C SNAI3 GAREM1 USP27X SPTY2D1 CFAP126 MAP1LC3A FREY1 BAZ2A SLC35B2 RALGDS MAOA TNFRSF25 SLC12A7
COX6B1 ZNF397 LRRC75A ERV3-1 MAFG CORO1B FN3K REPIN1 LMNTD2 PCED1B MARCHF6 SPSB2 CGNL1 SARS1 TBCB PKN2 ABCA3 MACROH2A1 PRRC2B TXNDC11 HAGH MON2 DLG2 ACTMAP PRR15L
ABCA2 LOC100506127 MEGF9 MED25 ALDH8A1 SLC35B1 LAT2 MEIOC LYSMD1 CCDC183-AS1 SV2A ID2 SCML2 LRCH4 TCEAL8 PYCR2 GXYLT1 NUB1 PC C6orf136 MOB4 RAB41 ZDHHC9 CLK1 RAB11FIP1
HTATIP2 LPCAT3 TMEM102 NFE2L1 MGST2 MFSD2A P4HB CYB5R5 SLC26A1 SMAD7 CCDC149 SERPINI1 TMEM167A LOC728743 PTPN6 ZNF618 MIAT PRKCSH MAP3K15 TMED5 SLC38A2 BRAP MYSM1 HIP1R DERA
IST1 PRDM4 P2RX4 AGO4 RASD1 GPN2 LOC100506606 USP2 TMUB1 NATD1 RITA1 B4GALT3 SCUBE3 FOXO6 ATP7B TCF12 HDAC1 GFPT1 CREBRF MYO5B GFI1 ANKRD12 ANKEF1 EXOSC1 CA11
COPS8 BIK TYW1B PIAS2 PRPF18 ARF3 PDXDC1 INTS11 COL2A1 TSPYL2 MAPRE3 MPZL3 UBE2K FANCF DOP1B TMEM231 NIT1 ZNF48 ARMCX3 RNU7-1 RAB24 FANK1 PTPN3 SIAE TMEM151B
MRPS14 MXD4 LOC643072 SEPSECS MACROD2 NT5DC1 RALBP1 PHLPP1 TMX3 FBH1 CDIPT ZNF3 DLG3 GABARAPL2 FSD1L COPS7A LINC00467 MBP NIPSNAP1 ZNF511 SLC25A35 TMEM116 SLC17A5 UVSSA FEM1C
LINC00926 SEPHS2 BBS9 B4GALNT4 LINC00174 DOK3 PAF1 ADGRV1 BCORL1 HDAC8 ZDBF2 IDH3G ZNF780A MAP3K14-AS1 PSMD14 MTSS1 TULP3 RAB5B CACNB3 WBP1 MMAB CACNB2 PSME4 TSPAN17 BSN
NEDD4L RBAK-RBAKDN CASP9 PNPLA8 MTMR7 HSD17B4 SMIM19 TMEM254 ALDOC TMEM63A CXXC5 TMEM167B TM7SF3 ZNF664 STXBP5L MAP2 PLXDC1 HSD17B14 WWC1 MSANTD4 ALG14 TBC1D15 SBK1 SELENOP RAB1A
DISP2 GRPEL2 YES1 PARP6 NAAA ATP6V1F POMT1 EXTL2 GRAMD2B LOC390937 RGS12 TBC1D13 PLPP3 SIKE1 CELF6 PPP1R3D KLHDC9 PPP6R1 CBY1 SATL1 DUOX1 DCXR TMEM205 SECISBP2 DNAL1
DZANK1 FCHSD2 TCEA3 GOLT1B ERLEC1 RAB4B-EGLN2 BTG1 UNC79 ASS1 LINC00526 TMOD2 PLB1 BMF SC5D FAM167A KBTBD2 PHTF1 RNF6 MACROD1 ZNF254 CEBPG FURIN COX6C SHANK3 CUEDC2
GPX3 SREBF2 TMBIM6 ACP5 PEX11B SERINC2 IFI30 MID1IP1 ARPIN-AP3S2 CLN8 INO80B-WBP1 SBF2 LRRC42 FBXO48 PJA1 PITPNM2 WDR37 TOMM40L BICDL1 FHOD3 PITRM1 SPARCL1 TMEM141 GSE1 SUPT5H
PPT2 ZNHIT1 LPGAT1 PROSER1 STARD4 SLC25A22 RGL1 AK9 ASB1 MYOM1 GCHFR MICA CGN PTDSS2 TRPT1 TRAF2 GAPVD1 NEU3 MLLT11 MAPT MTMR9LP TPPP BUD23 DNAJA2 C1GALT1C1
NUCB2 TCHP NDUFA8 TMEM121B ADD1 JMY PREPL KGD4 NIPAL2 RNF157 SPINT1 SEMA4C MRPS35 CRY1 ASIC3 MTCL3 MIA3 ZNF808 LINC01431 SLC46A1 C20orf144 RAB1B MAGED2 CC2D1A TLCD3B
SRA1 KCTD13 CARD9 VPS36 TMEM134 SPINT2 PGS1 KRABD2 HLA-J ZDHHC11 STXBP1 PAN3 HDAC3 AMN1 TBC1D16 EML4 ZBTB22 CSF1R ARL8A SEC24C AKTIP

Low expression (39):
YWHAH, SMPD4, PARP2, ATRIP, METTL6, SLF2, PRPF40A, ARL6IP6, TMEM18, KIAA1143, RAF1, BRIP1, FAM86EP, MYH9, MICALL1, TOP3B, FBXL3, SS18L2, TGDS, EMC3-AS1, RIF1, CDCA4, HEMK2, YWHAH-AS1, LSM3,
PRIMPOL, ZFTA, CENPL, MCM6, YAE1, TEFM, IFT22, SRRD, RFT1, C3orf62, EIF4ENIF1, GDAP2, YJU2, C3orf38
